Set: clp
Species: Homo sapiens
Database: Harmonizome dataset GeneRIF Biological Term Annotations
Set type: biological term
Association: gene-biological term associations from literature-supported statements describing functions of genes
Measurement: association by literature curation

Genes (26):
ALOX5, ALOX5AP, ASL, ASS1, BMP4, CALML3, COTL1, CRISPLD2, DEFB1, HAND2, HAPLN1, IRF6, MMP1, MMP3, MSX1, MTHFR, MTR, MTRR, MYO10, NECTIN1, PAX7, PDGFC, RUNX2, SLC25A13, TGFA,
VAX1
